# myeloid leukemia

Organism: Rattus norvegicus
Source: Alliance of Genome Resources disease annotations
Evidence codes: IEA electronic annotation

A leukemia that is located in myeloid tissue.

Associated genes (27):
- Mn1 (MN1 proto-oncogene, transcriptional regulator): implicated via orthology, IEA based on MN1 (Hsa)
- Cbx7 (chromobox 7): implicated via orthology, IEA based on CBX7 (Hsa)
- Pramef12 (PRAME family member 12): implicated via orthology, IEA based on PRAME (Hsa)
- Meis2 (Meis homeobox 2): implicated via orthology, IEA based on CUP9 (Sce)
- Ugt1a1 (UDP glucuronosyltransferase family 1 member A1): implicated via orthology, IEA based on UGT1A1 (Hsa)
- Nsd3 (nuclear receptor binding SET domain protein 3): implicated via orthology, IEA based on NSD3 (Hsa)
- Meis3 (Meis homeobox 3): implicated via orthology, IEA based on CUP9 (Sce)
- Erg (ETS transcription factor ERG): implicated via orthology, IEA based on ERG (Hsa)
- Csf3 (colony stimulating factor 3): marker via orthology, IEA based on CSF3 (Hsa)
- Pecam1 (platelet and endothelial cell adhesion molecule 1): marker via orthology, IEA based on PECAM1 (Hsa)
- Tgif2 (TGFB-induced factor homeobox 2): implicated via orthology, IEA based on CUP9 (Sce)
- Gata2 (GATA binding protein 2): implicated via orthology, IEA based on GATA2 (Hsa)
- Pdgfra (platelet derived growth factor receptor alpha): implicated via orthology, IEA based on PDGFRA (Hsa)
- Gstp1 (glutathione S-transferase pi 1): implicated via orthology, IEA based on GSTP1 (Hsa)
- Snca (synuclein alpha): marker via orthology, IEA based on SNCA (Hsa)
- Gstm1 (glutathione S-transferase mu 1): implicated via orthology, IEA based on GSTM1 (Hsa)
- Ifng (interferon gamma): implicated via orthology, IEA based on IFNG (Hsa)
- Pramex1 (PRAME like, X-linked 1): implicated via orthology, IEA based on PRAME (Hsa)
- Mpl (MPL proto-oncogene, thrombopoietin receptor): marker via orthology, IEA based on MPL (Hsa)
- Camlg (calcium modulating ligand): marker via orthology, IEA based on CAMLG (Hsa)
- Gstt1 (glutathione S-transferase theta 1): implicated via orthology, IEA based on GSTT1 (Hsa)
- Gstm2 (glutathione S-transferase mu 2): implicated via orthology, IEA based on GSTM1 (Hsa)
- Fgfr1 (Fibroblast growth factor receptor 1): implicated via orthology, IEA based on FGFR1 (Hsa)
- Tgif1 (TGFB-induced factor homeobox 1): implicated via orthology, IEA based on CUP9 (Sce)
- Srsf1 (serine and arginine rich splicing factor 1): marker via orthology, IEA based on SRSF1 (Hsa)
- Meis1 (Meis homeobox 1): implicated via orthology, IEA based on CUP9 (Sce)
- Igfbp3 (insulin-like growth factor binding protein 3): marker via orthology, IEA based on IGFBP3 (Hsa)

Further genes annotated to more specific terms (194):
Kdm6a Lpp Runx1 Tfpi2 Nqo1 Fadd Abcc2 Cebpa Nras Tert Hmox1 Kat6a Gsr Cflar Dlec1 Sf3b1 Arhgap26 Idh1 Smad4 Zrsr2-ps1 Zfp91 Cyp2d4 Pml Cyp3a9 Mrtfa
Btg1 Cyp3a2 Tp53 Il10 Nup98 Ncoa2 Ercc1 Cyp3a23-3a1 Bcr Klf1 Nsd1 Bcl2l1 Mir150 Il1b Srsf2 Ncstn Vegfa Npm1 Faslg Itgb3 Chi3l1 Ptpn11 Asxl1 Nos3 Cd40
Prpf8 Sipa1 Il1rn Xrcc1 Fgfr3 Srsf4 Cyp2b1 Chic2 Cyp2d2 Etv6 Sall4 Jak2 F3 Kmt2e Itgav Myc Crkl Picalm Dnmt1 Cfhr1 Abcg3 Anapc2 Dnmt3a Nf1 Ccr2
Abcb1a Gpx1 Cbl Crebbp Fanca Abcg3l4 Phf6 Mir155 Ccl12 RT1-B Tfr2 Mthfr Irf8 Bmi1 Jak3 Sh2b3 Ezh2 Chordc1 Tnfsf9 Kit Sod2 Cdkn1b Gfi1b Abcc3 Mybl2
Il1a Fermt3 Mdm2 Gfi1 Nat1 Dnmt3b Mllt10 Usp15 Calr Tyms Arid4a Ephx1 Agt Gab2 Ccna1 Kras Ccl2 Cyp2b14 Plat Flt3 Nup214 Cbfb Ncam1 Gata1 Cyp1a1
Casp6 Mtrr Ercc2 Cdkn2b Gmps Tcn2 Socs1 Samhd1 Mefv Cyp2d5 Akap12 Hes1 Cyp2b15 RT1-Ba Fancc Cyp2b3 Brd7 Nat2 Spi1 Nat3 Acsl6 Tgfb1 Top2a Ptpn6 Abcb1b
Bcl2 Stat5a Cdh1 Ctla4 Gpi LOC103691092 Fcgr2al1 Ccnd1 Bcl2l10 RT1-Bb Hoxa9 Cyp2b2 Cd36 Zbtb16 Il6 Cyp2b12 Sh3gl1 Cyp2b21 Zrsr2 Idh2 Senp7 Cd86 Fcgr2a Csf2 Akt1
Fermt2 Erbb3 Csf3r Ace Sncb Abcg3l2 Abcg2 Cyp2d3 Plcb1 Top2b Rara Kmt2a Ier2 Tet2 E2f1 Cxcr4 Abl1 Fas Cdkn2a

Identifier: DOID:8692
Synonyms: Granulocytic Leukemia; granulocytic leukemias; leukaemia myelogenous; Myelocytic Leukemia; Myelocytic Leukemias; Myelogenous Leukemia
Parent terms: is a leukemia
Child terms with annotated genes: juvenile myelomonocytic leukemia (10); atypical chronic myeloid leukemia, BCR-ABL1 negative (1); chronic myelomonocytic leukemia (6); monocytic leukemia (1); chronic myeloid leukemia (74); myeloid sarcoma (3); acute myeloid leukemia (169)
